Female Pseudohermaphroditism
Homo sapiens, Enrichr library GeDiPNet 2023

Set type: genes associated with a disease
Resource: http://gedipnet.bicnirrh.res.in/

Genes (9):
- FREM2 (FRAS1 related extracellular matrix 2)
- GRIP1 (glutamate receptor interacting protein 1)
- AR (androgen receptor)
- CYP19A1 (cytochrome P450 family 19 subfamily A member 1)
- INSR (insulin receptor)
- FRAS1 (Fraser extracellular matrix complex subunit 1)
- SPECC1L (sperm antigen with calponin homology and coiled-coil domains 1 like)
- CD96 (CD96 molecule)
- NR3C1 (nuclear receptor subfamily 3 group C member 1)
